Organism: Canis lupus familiaris
Source: Gene Ontology annotations
Aspect: molecular function
Evidence codes: IBA biological aspect of ancestor; IEA electronic annotation

Genes annotated directly (1):
- ENPP5 (ectonucleotide pyrophosphatase/phosphodiesterase family member 5): enables, IBA; IEA

GO term: NAD+ diphosphatase activity
Catalysis of the reaction: NAD+ + H2O = AMP + NMN.
Identifier: GO:0000210
Synonyms: NAD(+) pyrophosphatase activity; NAD+ phosphohydrolase activity; NAD+ pyrophosphatase activity
Parent terms: is a dinucleotide phosphatase activity
